# aorta smooth muscle tissue morphogenesis

Organism: Homo sapiens
Source: Gene Ontology annotations
Aspect: biological process
Evidence codes: IEA electronic annotation; IMP mutant phenotype; ISS sequence or structural similarity

The process in which the structure of the smooth muscle tissue surrounding the aorta is generated and organized. An aorta is an artery that carries blood from the heart to other parts of the body.

Genes annotated directly (6):
- EFEMP2 (EGF-like fibulin extracellular matrix protein 2): involved in, ISS; IEA
- PROX1 (prospero homeobox 1): involved in, ISS; IEA
- MIR143 (microRNA 143): involved in, ISS
- MYLK (myosin light chain kinase): involved in, IMP PMID:21055718
- COL3A1 (collagen type III alpha 1 chain): involved in, IEA
- MIR145 (microRNA 145): involved in, ISS

Identifier: GO:0060414
Parent terms: is a muscle tissue morphogenesis; part of aorta morphogenesis; part of smooth muscle tissue development
